Set: Sendai virus infection_Tracheal epithelium_GSE10211
Species: Homo sapiens
Database: Harmonizome dataset GEO Signatures of Differentially Expressed Genes for Diseases
Study: GSE10211
Link: http://www.ncbi.nlm.nih.gov/geo/query/acc.cgi?acc=GSE10211
Set type: disease perturbation
Association: gene-disease associations by differential expression of gene following disease perturbation
Measurement: gene expression by microarray

Increased expression (300):
IRF5 CHMP4B GMPPB RANGAP1 IFNAR2 TAP1 KYAT3 OSMR CR1L CXCL3 PLAT ATF3 RRP9 GPD2 IFI16 IFIT3 NECTIN2 STK24 CMPK2 SSR2 CNIH4 SOCS3 RPS27A CASP4 DDIT3
COX18 TAPBP SPTLC2 LCN2 PPP1R15A APOBEC1 LGALS3BP SAMHD1 SLCO3A1 PDIA3 IL18BP P4HB SLPI CASP7 ITGAV HM13 EGR1 LOC646862 UBE2K C1R PDIA4 GDPD3 CISH AP1G1 ARHGEF18
CDKN2B CMAS FHOD3 GTF2F1 PFKFB3 DDAH2 DDX24 LONP1 AIMP2 COPZ1 PIM1 RELB ABCB8 PDIA6 ZRSR2 STAT1 IRF7 RIOX2 PSEN1 ICAM1 CAPG LLGL1 FPGS TOR3A TMEM40
SQSTM1 PITX1 WARS1 PSME1 RHOC GANAB TOX4 RIOK1 GDPD5 RELA ADAR ZNF274 ADAM10 LSS VPS37B CDK14 PTPN23 TPR PSMA7 MPEG1 SLC61A1 DDX21 MRPL45 C3 DDA1
ERP44 PPRC1 ARL6IP4 PAK1IP1 NUP85 SAMD4B IGFBP3 NDUFAF1 DNAAF10 KDM1A UTP14A NUPR1 NUB1 PTPN14 TNF DNAJC3 EPN2 C1orf174 S100A14 SF3B2 TRAF3IP2 MARS1 ELP3 RNF8 TRIM27
ARCN1 BCL3 FTSJ3 CASP1 SLFN12L SENP3 PSMD10 ABCC8 SEC24B NEDD9 IFI35 COL9A2 TRIM21 CCRL2 MSLN GIPC1 H3C7 PLOD3 FAM32A RASD1 NFE2L1 SEMA7A HLA-A PDLIM1 SLC30A4
RRP7A ACOD1 KLF7 UBE2N AXL NDUFB2 HMGCR EIF6 KLF4 ZNFX1 HK2 ISG15 B2M EFHD2 COL5A1 UBA7 TUBG2 SEMA4F PLAUR ASF1A CSF1 ACP6 PDS5B CYP51A1 IFIT2
FGFBP1 CAPN5 SRP19 UBA1 MRPL51 SAC3D1 CX3CL1 ELOVL6 SEC61A1 AREG HLA-G PSME2 CCL13 MYO10 CYB5R1 NFKBIA AP1S1 TMEM70 CKB LY6E MYC SLC38A5 PSTPIP1 DNAJB11 IFIT1B
CCT3 RAB25 NR5A1 PTRH1 MRPL27 RGS14 SLC25A5 PLK2 RHOT1 HBEGF TUBB2A RABEPK RASSF1 IRF1 ZFPM1 GGPS1 USP18 GOSR1 IER3 AGR2 GRSF1 IL1RN STK11 DNAJC7 ZBTB2
ATF4 MYD88 PTGES UBA5 YIF1A HAP1 CARHSP1 TUBGCP4 SQOR NACA CDV3 STX3 ARF4 HSD17B7 KRT20 PLXNB2 EDF1 RPS7 NUP50 LGALS9B COPS7A NCOA1 TMEM229B OLA1 AP1B1
ZFAND2A FBXW4 FAM20C CWC15 BDNF BID SHROOM3 PDIA5 SEC22B CPEB2 KRT83 CUL2 LTF RPS17 ATM RSAD2 OAS1 NPC2 RARS1 CLTB TGM2 YTHDF2 CXCL2 NOP56 ZFP36L2
HCFC1R1 PRKCA CD68 ZFP91 CASP2 HOXB5 CSF3 POLR1C TGS1 SNRNP27 RPL19 ERO1B LEMD2 MLX TRAFD1 GBP7 PARM1 MRPL37 GIT1 GTPBP2 ZNF518B EXT1 CDC26 WRN PDCD2

Decreased expression (300):
SPATA6, KDELR1, SCARB1, F2R, PITPNA, LOC728392, ATP6V0E2, GSTM5, ILF3, PLA2G1B, HS2ST1, CMC4, ADCY2, ZNF106, TXNIP, DDB1, SLC50A1, FGFR1OP2, ITPR1, SLC4A5, D2HGDH, RGS11, MGMT, SIVA1, NOTCH3,
BPHL, GALM, AOX1, ACVR2B, IMP3, KCNQ1, RPS6KA2, AK3, INPP4A, CRYL1, GAMT, FHL1, FN1, HERC2, SLC4A1, RXRA, DCAF8, INO80E, STAT5A, TERF2IP, HMOX2, TMEM109, ADGRL1, AMPD3, DNM1,
GLUL, AUH, GMNN, MKNK2, EXOSC8, CAPRIN2, PPOX, MED12, CSTF3, ATP1B1, PRKCE, LOX, ALDH1A1, SYNGR1, STMN1, MNAT1, UNC119, NEDD1, EIF4EBP2, SPEF1, IL6R, AP1M1, NOTCH2, TGFB1I1, RBBP9,
MYEF2, GKAP1, CAT, RAB34, F5, SLC25A39, TSPAN9, F2RL1, BRAP, GSTM3, AGRP, WWC1, C12orf57, SFPQ, FOXA2, SMPD2, ACTN1, GTF3A, IFRD2, CMTM7, LPGAT1, TERF2, C12orf43, PDGFA, EXOSC5,
ROCK1, C11orf16, FLCN, TIGD5, ALDH2, CACNB3, TRAPPC1, PSPH, KRTAP13-2, TFRC, CREB3L1, GJA1, NFIX, KCNK2, LCP1, PRKDC, PTPRS, SPNS1, INPPL1, SLC5A6, ATP5MC2, ACSL1, STMN4, COQ5, HADH,
APOC2, GCAT, LGMN, CILP2, IRS2, HAT1, SH2B1, ASXL1, AHCY, KIF22, ALDH3A1, ARRB1, RCC1, GNE, NFS1, RPL37A, SRI, SYNRG, MYL9, NTPCR, FANCC, IGF1R, MRPL39, PSMG1, SCD,
SLC6A4, CCDC93, DLK1, ZNF362, NDUFB3, SMARCA5, ACAA2, TMEM129, POLD4, CDH22, TMEM245, SRCAP, GBF1, FBLN2, DYNLL2, TRDMT1, SYNCRIP, PHF12, PHAF1, MED1, COX4I1, GTF2E2, TBCEL, SLC7A7, PIP4K2C,
RBPMS, KLHL7, ESYT3, LTK, CADM1, IVD, UBE2O, COX16, GLP2R, MXD4, MAN2A1, MRPL36, VPREB3, YPEL3, EIF3K, KCTD17, CIAO2A, CD3E, RNGTT, BIN1, PPP6R3, RBM4B, MAP3K3, RPS13, FCGRT,
ABCC5, GPR12, C16orf89, PTK2, ADARB1, DOCK9, CCT2, RGS19, UBL4A, FEZ1, ADK, NTF3, PARP1, RERE, CBR1, ESRP2, ITGB5, AK1, HOXA2, FKBP1B, SLC48A1, MICOS13, USP2, HSD17B10, PRRG2,
CISD1, ATG13, NT5DC3, PRPF19, MACIR, ENAM, C2CD2, MAN2C1, EIF2AK4, HIGD1A, CACHD1, SNRNP40, RECQL, FSIP1, BAIAP2L1, HOMER3, ADCY9, HCCS, NACC2, PNKD, CDAN1, ARAF, MYO9A, EMG1, IFT46,
ODF2, KLC4, IDUA, ITPR2, LPIN1, HIVEP3, RETREG2, THRAP3, INPP5K, ANKRD10, GON4L, GCDH, MOGS, RIT1, ANKH, MTA2, RPS6KC1, MYOG, SMOC1, RNF20, HLA-DOB, SLC46A1, TENM4, FGF11, ADD1,
CRAMP1, MIGA2, FER, SASH1, TUSC2, GSTA3, RSU1, AKAP8, FGFR2, AMZ2, CYP2B6, PAM, EPB41L4A, UCK1, FBXO8, ERCC5, CCNA2, MYO1F, NSMAF, P3H3, IFT88, DAGLB, NAV1, PALM, CYP2E1
